Organism: Homo sapiens
Source: miEAA, miRTarBase mature

microRNAs (33):
- hsa-miR-4457
- hsa-miR-6895-3p
- hsa-miR-362-3p
- hsa-miR-4643
- hsa-miR-329-3p
- hsa-miR-3661
- hsa-miR-466
- hsa-miR-6818-3p
- hsa-miR-125b-2-3p
- hsa-miR-4256
- hsa-miR-301a-5p
- hsa-miR-513b-5p
- hsa-miR-6875-3p
- hsa-miR-4789-3p
- hsa-miR-603
- hsa-miR-6881-3p
- hsa-miR-4750-3p
- hsa-miR-593-3p
- hsa-miR-6837-3p
- hsa-miR-3680-5p
- hsa-miR-7111-3p
- hsa-miR-3120-5p
- hsa-miR-4659a-3p
- hsa-miR-412-3p
- hsa-miR-301b-5p
- hsa-miR-631
- hsa-miR-6754-3p
- hsa-miR-8485
- hsa-miR-3941
- hsa-miR-6780a-3p
- hsa-miR-6888-3p
- hsa-miR-3191-5p
- hsa-miR-4659b-3p

microRNA set: SYTL4
